# absent mast cells

Organism: Rattus norvegicus
Source: Rat Genome Database, Mammalian Phenotype annotations

any structural anomaly of a cell that is found in almost all tissues containing numerous basophilic granules and capable of releasing large amounts of histamine and heparin upon activation; progenitors leave bone marrow and mature in connective and mucosal tissue; mature mast cells are found in all tissues, except the bloodstream.

Genes whose perturbation gives this phenotype (1):
- Kit (KIT proto-oncogene receptor tyrosine kinase): PMID:1912576

Identifier: MP:0011696
Parent terms: is a decreased mast cell number
